Organism: Mus musculus (genes given as human orthologs)
Source: Harmonizome dataset MPO Gene-Phenotype Associations
Set type: phenotype
Association: gene-phenotype associations from phenotyping studies of knockout mice
Measurement: association by various assays depending on phenotype

Genes (80):
- ADGRV1 (adhesion G protein-coupled receptor V1)
- AP3D1 (adaptor related protein complex 3 subunit delta 1)
- APOE (apolipoprotein E)
- ARSA (arylsulfatase A)
- ATP2B2 (ATPase plasma membrane Ca2+ transporting 2)
- ATP8A2 (ATPase phospholipid transporting 8A2)
- ATP8B1 (ATPase phospholipid transporting 8B1)
- BDNF (brain derived neurotrophic factor)
- CACNA1D (calcium voltage-gated channel subunit alpha1 D)
- CASP3 (caspase 3)
- CDH23 (cadherin related 23)
- CLIC5 (CLIC family member 5)
- CYS1 (cystin 1)
- EGR2 (early growth response 2)
- ELMOD1 (ELMO domain containing 1)
- ERBB2 (erb-b2 receptor tyrosine kinase 2)
- ESPN (espin)
- EYA1 (EYA transcriptional coactivator and phosphatase 1)
- FBXO2 (F-box protein 2)
- FGF3 (fibroblast growth factor 3)
- GABRA5 (gamma-aminobutyric acid type A receptor subunit alpha5)
- GABRB2 (gamma-aminobutyric acid type A receptor subunit beta2)
- GABRB3 (gamma-aminobutyric acid type A receptor subunit beta3)
- GBX2 (gastrulation brain homeobox 2)
- GFI1 (growth factor independent 1 transcriptional repressor)
- GPX1 (glutathione peroxidase 1)
- GRXCR1 (glutaredoxin and cysteine rich domain containing 1)
- HOXA1 (homeobox A1)
- HPN (hepsin)
- HR (HR lysine demethylase and nuclear receptor corepressor)
- IDUA (alpha-L-iduronidase)
- IGF1 (insulin like growth factor 1)
- KCNJ10 (potassium inwardly rectifying channel subfamily J member 10)
- KCNQ1 (potassium voltage-gated channel subfamily Q member 1)
- KIT (KIT proto-oncogene, receptor tyrosine kinase)
- LHFPL5 (LHFPL tetraspan subfamily member 5)
- LOC102723475 (potassium voltage-gated channel subfamily E regulatory subunit 1B)
- LOXHD1 (lipoxygenase homology PLAT domains 1)
- LRTOMT (leucine rich transmembrane and O-methyltransferase domain containing)
- MAN2B1 (mannosidase alpha class 2B member 1)
- MARVELD2 (MARVEL domain containing 2)
- MCOLN3 (mucolipin TRP cation channel 3)
- MPV17 (mitochondrial inner membrane protein MPV17)
- MYO15A (myosin XVA)
- MYO6 (myosin VI)
- MYO7A (myosin VIIA)
- NDP (norrin cystine knot growth factor NDP)
- NFKB1 (nuclear factor kappa B subunit 1)
- NGFR (nerve growth factor receptor)
- NTF3 (neurotrophin 3)
- NTRK2 (neurotrophic receptor tyrosine kinase 2)
- NTRK3 (neurotrophic receptor tyrosine kinase 3)
- PAX2 (paired box 2)
- PCDH15 (protocadherin related 15)
- PHEX (phosphate regulating endopeptidase X-linked)
- POLG (DNA polymerase gamma, catalytic subunit)
- POU4F1 (POU class 4 homeobox 1)
- POU4F3 (POU class 4 homeobox 3)
- RGN (regucalcin)
- S1PR2 (sphingosine-1-phosphate receptor 2)
- SCARB2 (scavenger receptor class B member 2)
- SLC12A6 (solute carrier family 12 member 6)
- SLC12A7 (solute carrier family 12 member 7)
- SLC17A8 (solute carrier family 17 member 8)
- SLC26A4 (solute carrier family 26 member 4)
- SLC26A5 (solute carrier family 26 member 5)
- SLC4A7 (solute carrier family 4 member 7)
- SLC9A1 (solute carrier family 9 member A1)
- SLITRK6 (SLIT and NTRK like family member 6)
- SOD1 (superoxide dismutase 1)
- SRRM4 (serine/arginine repetitive matrix 4)
- SYNJ2 (synaptojanin 2)
- TBX1 (T-box transcription factor 1)
- TFAP2A (transcription factor AP-2 alpha)
- TGFB2 (transforming growth factor beta 2)
- TMC1 (transmembrane channel like 1)
- TMIE (transmembrane inner ear)
- TMPRSS3 (transmembrane serine protease 3)
- TUB (TUB bipartite transcription factor)
- USH1C (USH1 protein network component harmonin)

Set: abnormal cochlear ganglion morphology
any structural anomaly of the group of nerve cell bodies that conveys auditory sensation from the organ of Corti to the hindbrain and resides on the cochlear part of the vestibulocochlear nerve (eighth cranial nerve) (Mammalian Phenotype Ontology, MP_0002855)
Link: http://www.informatics.jax.org/searches/Phat.cgi?id=MP:0002855
